# Roundabout signaling pathway

Organism: Homo sapiens
Source: miEAA, miRPathDB GO Biological process mature

microRNAs (2):
hsa-miR-146a-5p, hsa-miR-218-5p
